GO term: cellular response to salt stress
Species: Arabidopsis thaliana
Database: Gene Ontology annotations
Description: Any process that results in a change in state or activity of a cell (in terms of movement, secretion, enzyme production, gene expression, etc.) as a result of a stimulus indicating an increase or decrease in the concentration of salt (particularly but not exclusively sodium and chloride ions) in the environment.
Identifier: GO:0071472
Synonyms: cellular response to ionic osmotic stress; cellular salinity response
Parent terms: is a response to salt stress; is a cellular response to osmotic stress
Child terms with annotated genes: cellular hyperosmotic salinity response (2)
Aspect: biological process
Evidence codes: IBA biological aspect of ancestor; IEA electronic annotation; IEP expression pattern; IGI genetic interaction; IMP mutant phenotype; NAS non-traceable author statement

Genes annotated directly (37):
- AT1G53210 (sodium/calcium exchanger family protein / calcium-binding EF hand family protein): acts upstream of or within, IMP PMID:23148213
- AT1G61660 (basic helix-loop-helix (bHLH) DNA-binding superfamily protein): acts upstream of or within, IEP PMID:25827016
- AT1G67580 (Protein kinase superfamily protein): acts upstream of or within, IMP PMID:25948280
- AT2G01900 (DNAse I-like superfamily protein): acts upstream of or within, IMP PMID:23658066
- AT2G34620 (Mitochondrial transcription termination factor family protein): acts upstream of or within, IMP PMID:28769941
- AT3G18870 (Mitochondrial transcription termination factor family protein): acts upstream of or within, IMP PMID:28769941
- AT3G25910 (MAP kinase kinase kinase, putative (DUF1644)): acts upstream of or within, IMP PMID:31203894
- AT3G45410 (Concanavalin A-like lectin protein kinase family protein): involved in, IEP PMID:15067507
- AT3G45680 (Major facilitator superfamily protein): acts upstream of or within, IMP PMID:26058834
- AT3G49810 (ARM repeat superfamily protein): acts upstream of or within, IEP PMID:25410251
- AT4G16830 (Hyaluronan / mRNA binding family): acts upstream of or within, IMP PMID:25783413
- AT5G62460 (RING/FYVE/PHD zinc finger superfamily protein): acts upstream of or within, IMP PMID:27605931
- BGLU21 (Glycosyl hydrolase superfamily protein): acts upstream of or within, IEP PMID:19965874 | involved in, IBA
- BGLU22 (Glycosyl hydrolase superfamily protein): acts upstream of or within, IEP PMID:19965874 | involved in, IBA
- BPM1 (BTB-POZ and MATH domain 1): acts upstream of or within, IEP PMID:19843165 | involved in, IEA
- BPM2 (BTB-POZ and MATH domain 2): acts upstream of or within, IEP PMID:19843165 | involved in, IEA
- BPM3 (BTB/POZ/MATH-domains containing protein): acts upstream of or within, IEP PMID:19843165 | involved in, IEA
- BPM4 (BTB-POZ and MATH domain 4): acts upstream of or within, IEP PMID:19843165 | involved in, IEA
- BPM5 (BTB-POZ and MATH domain 5): acts upstream of or within, IEP PMID:19843165 | involved in, IEA
- BPM6 (BTB-POZ and MATH domain 6): acts upstream of or within, IEP PMID:19843165 | involved in, IEA
- CIPK21 (CBL-interacting protein kinase 21): acts upstream of or within, IMP PMID:26198257
- CSD1 (copper/zinc superoxide dismutase 1): involved in, IEP PMID:18275461; IEA
- CSD2 (copper/zinc superoxide dismutase 2): involved in, IEP PMID:18275461
- CSD3 (copper/zinc superoxide dismutase 3): involved in, IEP PMID:18275461; IEA
- CVL1 (CVP2 like 1): involved in, IMP PMID:21677096
- emb1273 (embryo defective 1273): acts upstream of or within, IEP PMID:31481194; IMP PMID:31481194
- NTL8 (NTM1-like 8): involved in, IMP PMID:17410378; IMP PMID:19704545
- OCT5 (organic cation/carnitine transporter5): involved in, IEP PMID:18710496
- OCT6 (organic cation/carnitine transporter 6): involved in, IEP PMID:18710496
- PCAP1 (plasma-membrane associated cation-binding protein 1): involved in, IEP PMID:17264065
- RAP2.4 (uncharacterized protein): acts upstream of or within, IEP PMID:19843165
- SAP10 (stress-associated protein 10): acts upstream of or within, IEP PMID:21695274
- SIGE (sigma factor E): acts upstream of or within, IMP PMID:28358040
- SOS3 (Calcium-binding EF-hand family protein): acts upstream of or within, IMP PMID:36834961
- SPI (BEACH-DOMAIN HOMOLOG A1): acts upstream of or within, IMP PMID:26133670
- SPR1 (spiral1): acts upstream of or within, IGI with RPN10 PMID:21954463
- STOP1 (C2H2 and C2HC zinc fingers superfamily protein): acts upstream of or within, IGI with CIPK23 PMID:31241160

Genes annotated directly: involved in, IBA (14):
- BGLU33 (beta glucosidase 33)
- PEN2
- BGLU32 (beta glucosidase 32)
- BGLU18 (beta glucosidase 18)
- ATA27 (Glycosyl hydrolase superfamily protein)
- BGLU27 (beta glucosidase 27)
- PYK10 (Glycosyl hydrolase superfamily protein)
- BGLU28 (beta glucosidase 28)
- BGLU31 (beta glucosidase 31)
- BGLU25 (beta glucosidase 25)
- DIN2 (Glycosyl hydrolase superfamily protein)
- BGLU24 (beta glucosidase 24)
- BGLU19 (beta glucosidase 19)
- BGLU29 (beta glucosidase 29)

Shown not to apply (1):
- DSPTP1 (dual specificity protein phosphatase 1): involved in, NAS PMID:10036776

Further genes annotated to more specific terms (2):
AT4G20310, UGT74E2
